Abnormal circulating aldosterone concentration
Homo sapiens, Human Phenotype Ontology gene annotations

Identifier: HP:0040085
Synonyms: Abnormal circulating aldosterone; Abnormal plasma aldosterone
Parent terms: is a Abnormality of renin-angiotensin system
Child terms with annotated genes: Increased circulating aldosterone concentration (33); Decreased circulating aldosterone concentration (21)

Genes with this phenotype in their diseases (6):
- CDKN1B (cyclin dependent kinase inhibitor 1B): Multiple endocrine neoplasia type 1 (ORPHA:652, occasional)
- CDKN2B (cyclin dependent kinase inhibitor 2B): Multiple endocrine neoplasia type 1 (ORPHA:652, occasional)
- MEN1 (menin 1): Multiple endocrine neoplasia type 1 (ORPHA:652, occasional)
- SCNN1A (sodium channel epithelial 1 subunit alpha): Generalized pseudohypoaldosteronism type 1 (ORPHA:171876, very frequent)
- SCNN1B (sodium channel epithelial 1 subunit beta): Generalized pseudohypoaldosteronism type 1 (ORPHA:171876, very frequent)
- SCNN1G (sodium channel epithelial 1 subunit gamma): Generalized pseudohypoaldosteronism type 1 (ORPHA:171876, very frequent)

Genes in whose patients this phenotype was looked for and not seen (5):
- AVPR2 (arginine vasopressin receptor 2): nephrogenic syndrome of inappropriate antidiuresis (OMIM:300539, 0/2)
- GNAS : McCune-Albright syndrome (OMIM:174800, 0/1)
- MC2R : glucocorticoid deficiency 1 (OMIM:202200, 0/1)
- NNT : glucocorticoid deficiency 4 (OMIM:614736, 0/15)
- SEC61A1 (SEC61 translocon subunit alpha 1): hyperuricemic nephropathy, familial juvenile type 4 (OMIM:617056, 0/2)

Further genes annotated to more specific terms (44):
KCNJ16, CTNNB1, TXNRD2, PRKAR1A, GMPPA, KDM1A, SLC12A3, CYP17A1, GNAS, NR3C1, AIRE, CLCN2, MRAP, CDKN2A, INSR, TRAPPC11, BSND, CLCNKB, CLCNKA, RRAGD, CYP11A1, OCRL, KCNJ10, TERT, AAAS,
HSD11B2, NR3C2, SLC12A1, CYP11B2, SLC26A3, HSD3B2, KCNJ2, KCNJ1, MC2R, CYP11B1, CACNA1D, ARMC5, TP53, KCNJ5, STAR, NNT, NR0B1, CACNA1H, ZNRF3
